Factor: YY1 (YY1 transcription factor)
Organism: Homo sapiens
Source: GTRD 20.06 (part 1 of 10)
Method: at least one ChIP-seq meta-cluster of the factor in the promoter, -1000 to +100 bp from the transcription start site

Bound genes (27343):
TRPT1, TMEM167B, ENSG00000237398, ELFN1-AS1, CLCNKB, OR7M1P, AC145285.3, FBLL1, TRBJ1-5, DOLPP1, ENSG00000279628, MIR4268, ENSG00000227711, CYCS, GLRX5, ENSG00000237347, CEBPB-AS1, IRF2BP2, EPS8L3, DCAF1, ENSG00000231728, HECW1, AC090772.1, AP001172.2, AC009505.1,
UNC5C, ARHGAP44-AS1, HEXB, ZBTB16, AL592166.1, RPL32P27, AC254633.1, HMGA2-AS1, ARHGAP42-AS1, WDR37, RNA5SP304, AC004908.3, LAMA5-AS1, RNASE11-AS1, CYSLTR1, ITGB1-DT, FAM24B, RNF10, ENSG00000231304, BET1L, ENSG00000229211, LGALS12, KRTAP4-1, TTC19, POLR2F,
PLCZ1, BMS1, CYP4F11, AFAP1L2, LINC02321, ENTPD5, C21orf91, TOR1AIP2, TRAV13-2, AC145207.2, AC126696.1, KMT2E, RNA5SP324, ENSG00000283485, NTM, OLFML2A, RNA5SP60, TECPR2, RN7SL382P, ENSG00000226048, HSD17B7, CFAP144, PURG, ENSG00000249779, MAPK8IP1,
AC117465.1, BAIAP2L2, AC006238.1, AL731577.1, TERLR1, RCN1, RRN3, ZNF30, C21orf91-OT1, PSAT1P3, PHF21A, ZNF280C, ASCL1, EYA1, ENSG00000248286, CCDC195, LOC124904553, NREPP1, ZFYVE28, WDR83OS, IL12A-AS1, MAB21L3, CABIN1, TASOR2, LCN12,
RC3H1, ZNF33B, CPZ, ENSG00000268869, MRPL40, TM4SF19, PRNT, ZNG1E, ENSG00000272801, ORMDL1, PRKG2-AS1, ADPRS, AP005899.1, ENSG00000237897, ENSG00000168630, ENSG00000230428, ENSG00000223396, SLC4A7, NCALD, WDPCP, TNF, PGAP1, FANCM, CREB5, PLCXD1,
RASSF3-AS1, SH3BGR, RPL21P26, LINC02518, ITGAL, PIK3R1, AL355810.1, IFNLR1, ENSG00000274605, NPTX2, LINC00886, LOC112267977, AL136361.1, WDR46, PCSK1, RDM1P5, VEZT, ENSG00000267475, KCNA4, ARMCX5-GPRASP2, ACTN1, SDCCAG8, PSMB6, ENSG00000232024, DAG1,
AC104365.2, LOC101928622, GSG1L2, TTC36-AS1, VN1R90P, RINL, ENSG00000257129, DOT1L, ENSG00000163602, TMEM260, ENSG00000247570, ENSG00000228259, ENSG00000269473, PELI3, LOC124902964, DHX57, LOX, CCNB1IP1, ENSG00000275784, ENSG00000231937, TRIM16L, SUCLA2-AS1, MIR4733, SPATA17, MIR3155A,
WT1-AS, RCC1, C8orf76, SBSN, SRPK2P1, NOSTRIN, TCHP, FXN, MXD1, ENSG00000248986, GXYLT1, ENSG00000231470, MTHFS, RNF182, NPTN, KLHDC8A, ZDHHC6, CHRNA5, SETD9, SLC6A15, KRTAP10-10, C1GALT1, UTP15, LRP12, LINC01291,
LARP1, ENSG00000255364, MIR7-3, AL162591.2, ENSG00000278013, SLCO2B1, SPMIP8, USP44, ENSG00000257878, KRT18P39, PPP1CB, H3C10, GPR50-AS1, MBD4, ENSG00000227538, ZBED6, NEK10, ENSG00000269118, SMS, SCYL2, SSR1, UPF2, EEF2KMT, CRMP1, AC008750.5,
KDELR2, PGM3, CPEB4, HLA-DMA, BRI3P2, ENSG00000236056, ENSG00000249761, MTND1P22, LINC02682, RRP36, AC003986.2, ITGB2-AS1, SNHG10, AC092120.1, ISLR2, LINC01271, MED28, GOSR2, AC008735.1, DHRS4-AS1, ITPKB-IT1, ENSG00000253623, SOX13, PABIR2, PDZD7,
MIR5708, ENSG00000268750, AC012507.3, OXTR, CFAP210, FTMT, ODAD4, RBFA, AC092068.1, AC074286.1, AC091180.5, HPCAL4, ENSG00000213189, ENSG00000166848, SANBR, NDUFB2, MANEA, TRMT10A, ENSG00000253865, TMEM192, CDK11A, RFX7, CACNB1, LOC124904642, LOC124900476,
PLCL1, RPS2P32, HRCT1, AC015849.4, ENSG00000271714, AC126763.1, AC095057.2, PEG10, MKI67, MEF2C-AS2, CPVL, FANCL, LOC105369329, AP003680.1, HAX1, LONRF3, POP7, RNU1-47P, PLEKHG4B, ENSG00000268336, MAP3K4-AS1, MDM4, AK5, PABIR1, H2AC6,
LINC01585, TATDN3, GSPT1, KIRREL2, ENSG00000213108, ZNF718, PIK3CD, SCLY, ENSG00000280417, AC006960.3, OXSR1, RNF7, BDH2, METTL16, ADORA2A-AS1, AC044839.2, ATG5, ENSG00000273734, ZNF616, ENSG00000145835, ZNF221, SNAP47, COCH-AS1, SYF2, ELOVL2,
FOCAD, H1-5, PRR7, VPS39, CDV3, ENSG00000270249, ITGAV, LTO1, CHRM4, LOC124903931, ENSG00000237655, AC072062.1, VCAM1, ENSG00000227492, GGT6, KLK11, PDHA1, ZNF598, RAB27B, P4HA3, ZBTB34, SRP9, ASTE1, AQP1, PTPN12,
ENSG00000269800, WFDC11, LINC01206, RXFP3, SMIM10L2A, ELAC2, PLP1, ENSG00000204422, GAPT, NALF1, ZNF442, ADM5, ENSG00000279747, LINC00926, COL17A1, IL17RD, ZBTB46, ZNF559, GATM, TXNRD3, ENSG00000230617, ATP7A, MYCBP2-AS1, GRHPR, ENSG00000281593,
MIR6790, ZNF510, ENSG00000254860, CCDC85C, VSTM2A-OT1, LOC105372435, AC027335.1, DLGAP1-AS6, ENSG00000250332, F7, MIMT1, SFTA3, LOC100652967, FGF10, ENSG00000243501, IFNAR2, RNF208, STIM1, TMEM82, CETN3-AS1, ENSG00000232273, PEX14, FRMPD2, AGBL4-AS1, NDUFS5,
DAD1, ENSG00000231397, SMCHD1, ST13P12, XRCC1, ENSG00000248817, HIGD1AP13, MIR1302-3, ENSG00000279983, KCNS3, ENSG00000278342, HLA-DRB1, LOC101929494, MIR3150BHG, FAM87A, SNX8, COG6, GRIA2, ENSG00000213078, PDCD10, AC006026.3, BUB1B, AP006333.2, STAG1-DT, AC013726.1,
ANO3, SUV39H2, CANT1, ZNF572, ENSG00000271483, RHOF, RPL18AP9, ENSG00000277427, ARL15, CDHR4, ZNF785, PYCARD-AS1, ENSG00000271576, AC008937.1, VWA8-AS1, C2CD2, MX2, PYCARD, ALG1L2, MYO3A, ENSG00000279340, C1QTNF8, LEPROTL1, S100A16, ABCC1,
TTC21A, ADCY9, UTP18, ADAMTS5, TBC1D13, NUDT2, ENSG00000146521, SLC25A26, LINC03135, PDK1, ZNF350, JMJD4, SH3TC2, ENSG00000242990, AP000692.2, ENSG00000279155, C22orf39, MSLN, ENSG00000272170, LEMD1-AS1, ALDH1B1, ENSG00000169084, DCTPP1, ENSG00000236857, PTAR1,
PLP2, ENSG00000256151, SIN3B, ENSG00000273297, AC093074.1, ENSG00000186493, COX7A2, ENSG00000255050, ENSG00000228144, CRISPLD1, ENSG00000279268, SEPTIN7, C20orf204, ZNF556, ENSG00000271707, ENSG00000280671, PARK7, BAIAP2L1, C3orf38, AC008525.2, PLA2G2A, LATS1, DDIT3, ENSG00000263917, AL121790.2,
GHDC, SLAIN1, TOR1AIP1, GTF2H3, AC005779.2, EIF2S2, FHIP1A-DT, MCCC1, IDH3G, ENSG00000271192, ENSG00000226443, ZBP1, AC093627.3, DNAH17, LRRC34, ENSG00000270412, ENSG00000226964, SEC23A, LRRC51, AC006974.2, IL17D, ENSG00000254591, FLG-AS1, ENSG00000162840, LAGE3,
AC005606.2, CARNS1, WDFY3-AS1, SERINC4, VPS26BP1, ENSG00000264772, ENSG00000269680, MIR4659B, DCTN1, AVEN, RPS27AP9, PRKAR1A, ENSG00000228015, FGD6, SNORA37, THBS4-AS1, ENSG00000256557, H3C12, EEF1AKMT1, RNU6-103P, CCN3, CTDP1-DT, SLCO6A1, SSR2, VILL,
PTPN6, KCNK10, ENSG00000274775, DDX19B, ZNF775-AS1, C9, CWF19L1, AL590867.1, ANKK1, THAP9-AS1, ZNF730, PPP1R12B, POLD1, SNORA61, AP5B1, ACOT6, FAM114A1, PCNX3, CCDC66, AC023347.1, LOC124904542, CALN1, ZNF821, ENSG00000242162, YIPF1,
AL109945.1, TMEM98, RARRES2P6, PUF60, ENSG00000235501, HSP90AB1, ZNF764, PODNL1, ENSG00000273129, WNT16, ENSG00000248996, MIR548J, SEC61B, XAB2, THBS3-AS1, EDF1, ARHGAP5, CHUK, ENSG00000258072, METTL5P3, AC243585.2, SGIP1, RNU6-611P, AC110285.5, ENTPD6,
ENSG00000224263, AL136141.1, STRA6, LMF1-AS1, MIR33B, MGC27382, DNAJC6, CCDC152, ENSG00000272068, MIR4432HG, ENSG00000281039, MTND5P11, LSM3, ENSG00000227589, TTC21B, AC016717.2, CCDC144A, FNDC3B, LINC03042, TRMT6, WASF1, MIR4733HG, TERB2, SPEN, HP,
MYO1B, FGF12, AP001107.5, ENSG00000279069, LOC100128093, ID3, SYN3, THNSL2, MYG1, AC018358.1, LINC00348, HAMP, ZNF675, ENSG00000276923, AC010894.3, ELAVL3, TMEM258, TMBIM1, UBE2Q2P1, CLNK, SPATA7, FZD1, FKBP1A, FAAP24, KIF26B,
IL31, ROMO1, POLR2H, LIF-AS2, RN7SL525P, ENSG00000112541, DRC4, VPS54, PNISR, RPS16P8, ISY1-RAB43, ZNF571-AS1, FST, MATCAP2, CORO7-PAM16, DGKK, SYNE2, ENSG00000235021, MIR640, ATN1, MIR4790, AKR1B15, ENSG00000271380, FOSB, AC138393.3,
USP20, H2AC12, LINC01739, PSMD8, VDAC1P13, LINC01818, ENSG00000225387, RER1, LOC101928893, SNORD14A, GMPR, SGTB, LRRC3, AL023803.3, FBRS, ATP5MF-PTCD1, ENSG00000255330, USP25, AC016831.1, ADGRL3, KLHL9, AL157817.1, RNA5SP334, LINC00552, FRG1,
ENSG00000277460, OSBP2, ENSG00000253991, SNORD28, RECK, BAZ2A, FAM149A, RNU6-743P, PRMT3, NKTR, GNS, CDC42P1, ENSG00000229550, ENSG00000275015, PIERCE2, MIR93, MAP2, ADGRD1, PDGFA, MIR1224, MTHFD2, ENSG00000258186, SCRN2, ENSG00000274874, STEAP3,
TMEM212, LAMP2, PCLAF, ERCC4, NDUFAF2P1, RNF220, AC138207.1, ENSG00000267022, PDZD9, ENSG00000164616, RNA5SP95, LOC100422418, MUSK, ELOA-AS1, CYFIP2, AKR1C3, LINC01275, RNF4, URAD, ADAT2, ENSG00000255835, AL135818.2, ENSG00000234017, ARAF, HCFC1R1,
AKR1A1, ARL2BP, LINC02961, DIAPH1, AL157831.2, LINC01915, ENSG00000259750, RPL7L1P2, HELB, STAT3, AC018761.2, ENSG00000248807, PPP2R5CP, LINC02872, MRAP, MAPKAPK5, ACTN1-DT, AC009720.1, SLC17A1, NEXMIF, RIGI, ENSG00000170089, DMPK, ZNF300, ENSG00000280453,
DDX59-AS1, GSDMC, VPS4B, RNF5, AC005609.5, GALNT18, AC078802.1, RABL3, KCTD20, MRPL34, MAB21L2, LOC124906380, MIR3616, HLA-L, JAGN1, ENSG00000226515, BAMBI, CD320, MCEMP1, CIMIP2C, ENSG00000224467, CEP104, ADGB-DT, HIPK2, BDNF-AS,
ACBD3, PRIM2, AKR1C1, HSPB1, ENSG00000279609, DUTP3, RPS13P4, BLK, MIR5707, AC004466.3, ZNF468, TMEM14C, TMEM37, CYP4A11, ENSG00000224415, CNGB1, MIR205HG, FAM20A, PDE4D-AS1, CCR3, CRHR2, DDO, PLPP3, SCFD1, PDE8B,
RPS3AP21, IFI27L2, DUSP15, RBM42, RAB17-DT, FANCB, LRP6, ZBTB10, MRPS23, MT-TN, MTNR1A, SPINT2, CCNE2, ENSG00000224988, KIF2A, NLRP6, LINS1, SMPD4P1, EIF2AK3, RNU6-678P, PHACTR3-AS1, NANOS3, ERFE, HOOK3, MIR1238,
ENSG00000236152, FOXD3-AS1, FAM162B, AC073957.1, AL121761.1, CARF, BCAS1, AHI1, ATP5PB, VDAC1, ADGRB2, PYM1, FBXL14, ENSG00000230682, VMAC, GOLPH3, RPS18P10, PPM1N, AL137802.1, ENSG00000197912, DLGAP2-AS1, ODF2L, NUDT19P6, DMAC2L, PAFAH1B2,
CCDC187, ENSG00000263370, ENSG00000237351, AF067845.1, MRC2, FBLN2, ENSG00000258998, MED15, NUP210L, LINC00165, CHCHD3, MBNL2, B3GAT2, ABCA4, MYBBP1A, PTPDC1, SAXO2, AC015819.2, PCDHA11, ENSG00000279859, AL049796.1, KRT17, AC025766.1, RPL41, ABCC9,
POLE4, ITGB2, MIR9-3HG, RN7SKP232, TFB2M, CHRNA3, ENSG00000253172, ENSG00000225511, AP001972.4, CNOT6, ATPAF1, C6orf163, ZNF615, RAN, ZNF385B, HNRNPA3, USP47, INAVA, COL24A1, RNA5SP22, TMEM269, DNPEP, LOC124903852, RUSC1-AS1, ENSG00000216439,
ZNF706, AC013509.1, ENSG00000235489, LOC124902723, HTR4, FBXO11, THAP12P3, ARHGEF1, ZMAT2, MSH5-SAPCD1, DNAJB13, RAB1A, CYB5R3, SLC12A4, DYM-AS1, METTL8, ENSG00000233858, NPC1L1, ENSG00000234323, RNF186, AL392172.1, PDXDC2P-NPIPB14P, H2BC21, ENSG00000176933, ENSG00000228089,
CARM1, TEKTL1, ENSG00000280321, USP29, MROH1, ENSG00000273025, CNFN, AL033504.1, ENSG00000235911, MANSC1, MBLAC1, CCDC9, ZNF175, ENSG00000248227, BAHCC1, ATP5PF, LYPLA1, LYSMD2, AC005008.2, SLC16A8, KRT79, IFNGR2, MCF2L2, FGFR1OP2, ENSG00000237352,
HK2, RNF144B, GCC1, CEACAM1, SNORA69, SCNN1A, NDUFA7, EFNA4-EFNA3, CHP2, PKD1L2, TTLL12, NTNG2, TRIM7, IGBP1P3, GRID1-AS2, ENSG00000255966, IL1R2, LNCPRESS1, AC007448.3, BKGD, TMCC1-DT, GRAMD1B, TMEM225B, FUT1, ENSG00000279453,
ENSG00000217585, LINC02473, SLC25A18, MRPL11, THUMPD3-AS1, ENSG00000274884, C10orf67-AS1, RPL30, APOOP2, ENSG00000226183, SLC39A1, TBXA2R, TSPY26P, SLC5A6, KIF1B, AC135782.3, RPUSD4, HERC1, AC068790.4, SURF6, POLR2J, SNX20, SNX30, LOC124900329, AC106739.1,
ZNF626, TDRD9, TNPO1, ENSG00000253493, SLC2A11, KMT5AP3, MAP2K4, MED29, HAPLN2, FRS2, H2BC2P, FGF3, RNU6-943P, SARAF, ENSG00000279865, TRAV12-1, ZNF428, LOC107987282, PRRG4, ENSG00000283123, NDC1, HIGD2A, FABP5P3, SLC34A1, CSE1L,
SLC2A9-AS1, TMEM30A-DT, MIR3178, OLFM2, RP1L1, AC003685.1, THAP11, ENSG00000272384, NRAV, AC006116.6, NOP2, HSCB, ENSG00000226668, TMEM11-DT, POFUT2, ENSG00000234607, KLHL5, MZT1, PGGT1B, ZSWIM5, FABP5P5, PROCR, ATP6V1F, ENSG00000253227, RASGRP1,
ENSG00000230183, UGT2B10, ENSG00000230521, HERC5, DDX39A, ENSG00000231808, NDUFB4, FCHSD1, LINC00908, CAPN13, ENSG00000282995, ENSG00000241859, ENSG00000233268, ENSG00000253677, NPFFR2, ESRRB, ENSG00000251026, ACOXL-AS1, WDR53, FAM151B-DT, RNF20, MIR6784, AC009133.3, MAP3K5, ENSG00000256951,
ACTR10, ENSG00000234117, PCDHGA12, WDR44, WDR5B, PLXNB2, PTPRT-AS1, TPM3P9, MIR3649, PTCHD1, ENSG00000283064, RNA5SP94, TRPC7, AL359317.1, MGA, ENSG00000280122, ST6GAL2, MYBL1, ENSG00000274922, VASH1, ENSG00000260148, CDCP1, AC137834.2, CD109-AS1, ATF4,
SLC71A2, KRT18P9, COX6A1, TNFRSF14, ENSG00000240163, HBP1, KLF4, THPO, ATP5MC2, ENSG00000233447, SLC24A3-AS1, RNA5SP18, DNAJC3-DT, LINC00607, PCNX4-DT, VPS35L, AC087190.3, CTAGE13P, ZNF770, ENSG00000271938, ENSG00000213785, ENSG00000253889, LENG8, KTN1-AS1, ZNF460-AS1,
ZNF141, ZNF709, BRK1, ZNF518A, DYDC1, NID2, ENSG00000279744, CNTN3, DKK1, FIRRE, RPL24P5, ENSG00000265099, ENSG00000225806, ENSG00000230104, AC011474.3, MIR148B, KLRK1-AS1, TRIL, DMKN, DAPK2, CBY1, AC019257.2, RNA5SP221, ENSG00000281420, GNA13,
HJV, RNA5SP490, FBXO46, AC115618.1, AC007405.3, LOC285804, KANSL3, SUSD5, LOC105372244, ENSG00000239112, STX16, RPS6P17, NADK2-AS1, FAM107B, TRIM72, LIPT1, MIR1260B, PGGHG, PRSS53, TUSC2, LRRC52, MIR4757, AP001172.1, FBXL15, ENSG00000249096,
PAK1IP1, CETP, LRIG2, PXYLP1, GMIP, RPP30, DNAJC2, PPP2R1A, CXCL10, TBL1XR1, ENSG00000250115, ENSG00000278039, ENSG00000260213, NELFB, TMEM74B, WIPI1, ADGRG7, AL589843.1, LINC00539, WDR12, NPRL2, RPLP1P13, SMG1, ENSG00000262920, CDK9,
MIR551A, AC012676.3, ENSG00000234509, ENSG00000255231, ENSG00000167807, ENSG00000103472, ENSG00000283554, ENSG00000227709, FBXL19, LGI3, KIR3DP1, LNCMB1, LINC00841, ENSG00000214460, LMTK2, TSC22D3, KILH, BCKDK, PRAC2, B4GALT6, BID, ICE1, HAPLN4, STX18-AS1, CSNK1A1P1,
ENSG00000197943, DIAPH2-AS1, TIFAB-AS1, ENSG00000256167, MIR4674, ENSG00000264148, CERS2, NDUFA6-DT, MAPK8IP2, ENSG00000232725, NARF-AS2, GAD2, AC073333.1, GNRHR2, ENSG00000272663, MRTO4, TNFRSF12A, ENSG00000214559, UQCC2, ENSG00000214045, MEST, AP001107.6, SNHG16, PAGE5, GAREM1,
ENSG00000271484, ERVK3-1, NIPAL3, NDNF, RSPH1-DT, LOC101927708, EPB41L2, CYP11A1, LOC105374971, NME5, ACSBG1, TLK2, THAP7-AS1, SNRPA, CENPCP1, MORN3, WWC2, FAM225B, RPL31P48, PANK4, TMEM183A, ENSG00000224086, ENSG00000238058, LINC01347, LOC107986951,
CTDSPL, IL40, ZNF837, USP22, ZNRF3, TP53RK, AC068025.1, AC243960.1, CARS1, PPP1R26, POGLUT2, NTN3, LAMTOR3, PSMB4, ENSG00000258476, FOXL1, PCDH10, AC023794.5, CFAP221, ZNF611, KRTAP4-4, S100P, ERBIN, IQCM, TMEM106A,
GDI2, NOP16, ENSG00000235422, CRBN, LOC101928532, CLIC3, GRK3-AS1, SCARNA5, R3HDM2, FAM111A, MRPS10P2, LIN7C, STRAP, ENSG00000278860, CENPE, MAPK11, OSBPL7, GTF2H1, TUT7, ENSG00000132832, KRTAP10-12, NBPF25P, AC008667.1, STPG3-AS1, KRTAP3-1,
PPFIA4, GNGT2, ATP13A4, LINC01142, LINC01322, CDT1, NDUFA10, AL139023.1, GFAP, ENSG00000282206, SULT1C2, AC091564.5, BCOR, RBM22, SYNJ2, LMO7, ENSG00000264834, PLEKHG4, AL499627.1, SLC25A44, POLR1A, UNC5CL, PLPP6, PEBP4, VWA1,
ENSG00000249996, CELA2B, DTWD2, ENSG00000283162, ENSG00000198948, LRRC43, PRDX6, ENSG00000228757, TTL, ITIH5, VEGFA, MIR4669, SNN, CKS1B, SNHG12, COA3, RNF111, RABGGTA, FOXN2, KCNH2, AC008429.3, ACP2, RHCE, KIAA1549, PNRC1,
AC091564.2, RN7SL346P, ENSG00000230157, FLNC, HNF4A, ARHGEF7, DBF4, SPATA6, FGD3, LYAR, ENSG00000279796, EIF3K, TXNRD1-AS1, GALNT16, DCP1A, PCYOX1L, TRAF6, CCDC33-AS1, LOC105373974, DUOX2, RNA5SP90, PRAM1, SAXO1, EIF3B, ADCY2,
MTMR12, ZNF321P, RPRD1B, IFT52, IARS2, FHAD1, LOC124905068, PPP1R16A, AP000821.1, AL591684.1, C4orf50, PGK1, ITGA8, TTC41P, MOB3B, AL121583.1, MPHOSPH10P1, ENSG00000269019, CHD2, GPN3, PKHD1L1, MLLT10P2, LOC124900421, ENSG00000272692, THY1,
AL844908.2, ENSG00000219891, CEP170B, AP001160.3, AL139383.1, LRFN5, INA, ACOX1, LIMS1-AS1, KRTAP5-11, U6, CYB5R4, ILF3, TNIK, SLC45A2, RIMOC1, MIR4681, SNTG2-AS1, SLC71A1, SMIM26, MIR193B, ENSG00000217447, IL13, ACMSD, AC021134.1,
NAPSA, ENSG00000231770, LINC00665, AC083864.1, LINC00635, ENSG00000267518, CLDN12, MAP3K12, AL592494.2, ENSG00000274293, PRDX2, CEP192, ENSG00000230538, LINC02105, LAMTOR5-AS1, EIF4E2, IGSF23, MOSMO, AC109597.2, AC007849.1, CDK10, MISO1, EDRF1-DT, ENSG00000279306, PAPSS1,
AL591845.1, SMIM19, RLIG1, AL034548.1, ENSG00000235967, AC009041.1, DGKA, ENSG00000262420, MCM3AP-AS1, CITED4, ENSG00000202415, ENSG00000267140, GRK4, TMEM154, AMIGO3, VN1R103P, PPM1D, GSDME, ENSG00000249740, GPR50, ZNHIT1, PCGF6, RN7SL471P, ENSG00000270727, HDHD5-AS1,
RNY4, ZC3H13, ENSG00000244086, HOXA4, C2orf15, STRADA, ZFAS1, EGR2, VRTN, PLEKHF2, RBMS3-AS2, ENSG00000226085, PDCD1LG2, ENSG00000250906, ENSG00000230385, RNF103-CHMP3, ACP6, BIN3, VPS13B, ENSG00000231466, PUS7L, ENSG00000225400, MRPL43, DEFB1, AC021491.1,
JTB, USP26, AF129075.2, SPIN1, ENSG00000247844, ENSG00000260729, TOPBP1, TPRG1L, MEGF6, AC020611.2, LINC02706, ZCCHC17, ATXN2L, MAU2, ENSG00000235289, SNHG19, AL352984.1, ALG10, MIR4510, TIE1, AC104985.1, CDC42SE2, ENSG00000226435, C1orf56, ZPR1,
WDR6, AC009498.1, LOC124905176, PSTK, ABCC5, ENSG00000257065, CRB1, AF241728.1, CPTP, NBEAL2, LINC02848, NCOR1, GPR21, RNU6-1105P, EIF1AD, FAH, ARID1A, HMOX1, ENSG00000233247, ENSG00000279584, ENSG00000236514, SMARCE1, GLB1L3, GSTO1, HCFC1,
BSX, PDCL3, CPNE6, TP53I13, SNIP1, BTG2-DT, PIP4P2, ENSG00000233730, ME3, YY1, LOC105371143, LIF-AS1, YPEL4, GORASP2, ERMARD, TSLIG1, CCDC121, PIK3IP1, PSMD14, ASAP2, HOXB-AS3, LINC02900, DNTTIP1, SLC17A2, ZFAND1,
MMP16, DRC2, SNCA-AS1, LOC105374796, YBX2, RFK, LOC124901582, PFKFB4, ENSG00000259675, EXTL3-AS1, AC026583.1, TTC39C-AS1, ENSG00000270136, SCIN, NDRG1, ENSG00000267299, AL353803.2, FNBP1, TIAL1, LRRC17, CFAP70, ENSG00000228044, GASK1B-AS1, WDFY2, ENSG00000267500,
SNRNP48, PICSAR, CFAP251, VAMP4, AL135910.1, ENSG00000262481, AL022315.1, SERBP1, REG4, PTGIR, ADD1, AC007663.3, AC117473.1, NDUFA12, ENSG00000267905, RASIP1, LINC02268, TRIM46, NDFIP2-AS1, BOLA3-DT, ENSG00000257800, AC015917.2, LRRC37A16P, RIBC2, XXYLT1,
EEF1G, ZBTB33, ENSG00000275406, ENSG00000225770, TSPAN13, ETFDH, AC063976.1, AC104758.2, TMEM210, RPS27AP6, MIR9-1HG, ENSG00000224886, FBRSL1, YY1AP1, TFAP2E, NKAIN2, ZDHHC18, SMCO2, ASRGL1, ZNF143, SLC4A11, BANK1, BPIFA4P, PLAT, LINC02154,
ENSG00000254670, CAPN3, ENSG00000259712, NCOR2, PDE4A, MROCKI, ENSG00000251445, SERTAD3-AS1, DERL2, ENSG00000232946, AOX1, NOL9, NFATC4, LOC100287808, ING2, PFDN4, ENSG00000267533, ERICH6, AC016588.2, TNFSF11, PTOV1, TMPOP2, APPBP2, RN7SL444P, MTERF4,
TRO, SIM1, AF067845.4, FXR2, BRME1, DCAF16, ENSG00000237888, PDIA6, HPF1, ARHGEF10L, FBXO31, ENSG00000269153, STK35, RBM12B, NCF4, CLIP4, CATSPER2P2, LOC100271832, LOC100130714, EPM2A-DT, CDON, SNRPG, ENSG00000228201, ENSG00000279689, MRPS9-AS1,
HAS2-AS1, HPS3, HEATR5B, HAO2, AGO4, PPA2, AL390254.1, SYCE1L, ENSG00000199719, TRIM14, MIR4650-1, ATPSCKMT, HID1, AC009955.2, ENSG00000250417, TCP1, CDRT8, AC098850.2, LRRC36, LGR4-AS1, TRCR1, GRIN3B, TNFSF13, RAB11FIP2, PCBP1,
CDKL4, EPX, SPECC1P2, ANLN, MIR7-3HG, AC104564.5, SNX22, AC005253.1, AC018680.1, ENSG00000227014, DENND2C, ENSG00000237268, FAM199X, ZNF345, ENSG00000226396, ZC3H15, POLG, RNA5SP256, ZFC3H1, LRRC4C, ENSG00000278973, SLC66A3, LINC02193, LINC01671, P2RY1,
AC008403.3, ATG10, ZNF536, SH3PXD2A, LOC124901499, APOBEC3G, PRICKLE1, MARCHF5, RNY4P14, EVPL, RPL13P5, AC025278.1, AL031674.1, SNX3, KIF23, LOC124903750, TMEM230, CD6, ENSG00000244036, ENSG00000237298, ENSG00000277653, ZCRB1, RARS1, CPEB2-DT, LGALS8-AS1,
TTC12-DT, ZNF114, OXNAD1, ENSG00000224669, CD99, ENSG00000279048, SNRPD3, LINC01603, HSPA2-AS1, CD164L2, ENSG00000253603, AC018521.3, ENSG00000213478, AC090618.1, LOC105379327, CDH6, RN7SKP273, SLC35F6, TVP23B, RNF144A, RAD51AP2, TOB2, LOC283683, RN7SKP152, PKP3,
AGBL5-AS1, SSX3, ESF1, ZNF8-ERVK3-1, AC009163.7, ZSCAN20, GPR108, ENSG00000265451, MIR6832, TIMM22, BBC3, QDPR, ARL5A, THAP8, SLC51B, PALM3, AURKB, WDR75, CELA3A, RNU6-587P, MYH2, ARHGEF15, AL138895.1, PDE4D, LINC00690,
LRRC8D, AL139193.1, ENSG00000273345, PLPPR4, AC087752.3, AC147067.2, PDXP-DT, ATG12, WFIKKN2, POLR1F, MTFR1, FTH1, CSRNP2, MARK2P4, DKK2-AS2, ENSG00000232185, KLF1, TMEM60, PPM1B, P2RX2, SMARCD3, CTNNA1-AS1, RAB41, AC025165.5, LOC124903523,
AL357127.1, SLC9A7P1, CGNL1, AC025580.3, TPGS2, LIN28B-AS1, FAM133A, AJ003147.2, AL390835.1, IRAK2, FBXO25, AL354707.1, GLIPR1L1, U47924.2, H3C4, CHRNB2, RAD21-AS1, RDH10, ARPC4-TTLL3, TRAJ8, ALDH4A1, DNAL1, SKOR1-AS1, RBM33, AC084871.1,
MAX-AS1, IL17C, ENSG00000235009, REXO1, EEF1D, ADGRF5, CCL3, ST6GALNAC2, ENSG00000231468, AP001781.1, KLK8, SUCLG1, ETHE1, ENSG00000257953, ZNF467, HNRNPC, UPF3A, MIR33A, TSR2, INO80, ENSG00000257767, CDIN1, PLIN5, ENSG00000280359, ZBTB20-AS5,
MOB2, AXL, SRGAP2B, EEA1, SNORD69, CUL4B, ANKS4B, HS3ST2, EIF4G2, CA13, ENSG00000242147, ENSG00000270713, IRF1, CNOT4P1, ENSG00000250243, CPXM1, RNU6-1299P, ZDHHC2, ENSG00000234663, ENSG00000273331, TMEM191B, GPR20, ESPNL, KPNA5, VN1R85P,
AC005972.3, POLR2K, GLYATL1, ENSG00000219294, DENND5A, ENSG00000278998, CDR2, ACBD4, OSER1, ATAD3C, PCDHB13, IL4, ENSG00000224418, RNA5S17, MTBP, ZFAND3, SSR1P2, PITPNM1, SLC25A46, FITM2, ENSG00000226314, LETM1, ENSG00000265261, ENSG00000265293, INTS9,
LOC105370169, FZD8, THBS1, NCKAP5L, ATP6V0D1-DT, ENSG00000260341, ENSG00000280311, TNFSF12, AL031665.2, BRI3BP, ENSG00000261485, CLYBL-AS2, ENSG00000262703, MIR4435-1, AC092484.1, KLHL2, GNAT1, MKLN1, DLEC1, MIR375, AKR1C8, ENSG00000225670, SEMA4D, GATA5, EP400,
LINC02944, AC007249.1, LPL, ZNF880, ENSG00000255568, SUGT1P3, AC010223.1, AKAP7, RNU5A-1, ENSG00000259060, INPP5F, IGHMBP2, ENSG00000249846, ZAR1L, CD83, CFAP68, AC137894.1, ZNF688, BRWD3, NFRKB, PHLDA1, PRKACA, MORF4L2, EIF4G3, ENSG00000253688,
ABCA15P, KLRG1, RASSF2, DDX6, PRSS33, U91324.1, PSKH2, IRF4, LOXL2, COL14A1, PIGN, TDH-AS1, TMED7, MDK, AL445248.1, TTC22, RPL32P1, TUBB8, MIR6738, ITIH2, RNASEH2C, POLI, RNU6-853P, DUT, HEATR5A,
NDUFV3, LERFS, KLF3, AC104472.1, ENSG00000265883, HYCC1, SND1, GLIPR2, HSPA9, SPINT1-AS1, RAD23A, ENSG00000269547, TMEM97, PLCXD2, IDI1, MYL6B-AS1, RPL22P3, OR10AE3P, LINC00454, NBEAL1, LOC101927839, RNASE6, MYOF, ADAM17, PIAS2,
ENSG00000254722, TOM1, CPNE5, ENSG00000225442, SQSTM1, PODXL, SEC14L4, RPL23AP7, GAS2L1P2, NIM1K, LSP1P4, RN7SL497P, MIR3650, AC026803.2, AGAP2-AS1, TCEAL2, LINC01816, COL5A1, FBXO48, AP000936.1, ENSG00000278144, EXOSC4, ALAS1, EFHD2, ENSG00000233099,
PGP, MIR550A1, DRC1, AC128709.1, SNW1, NLRX1, LINC00857, ENSG00000267750, ANKRD16, TUBGCP2, EDRF1, AC114956.1, ENSG00000237653, SLC35E4, ENSG00000232480, ACOT12, MTERF2, PEBP4-AS1, KRT40, SLC71A3P, DONSON, ENSG00000236021, ENSG00000241146, METTL9, CLSTN3,
EDRF1-AS1, SLC39A12-AS1, ENSG00000257094, PI4KA, AP003119.3, ENSG00000248884, AC022098.2, UBFD1, DOCK8, KCNG1, STK38, LAMA2, VSIG10L, MYO1C, ICAM1, AL365295.1, LARP7, BEND7, MIR941-4, TRMT44, OBSCN, TMEM33, OXSM, ENSG00000269533, B9D1,
ENSG00000265028, ZFX, ENSG00000262879, AC087477.5, TATDN2, SLC35G6, CATIP, TIRAP-AS1, LOC100133316, CD28, BCAT2, ENSG00000227205, ENSG00000283263, ENSG00000227857, ENSG00000250678, C1QBP, GLIS2-AS1, ADTRP, AUH, COX15, SMARCD2, LRRC8C, AL355076.2, XPO1, GOLGA7,
ENSG00000267654, SPTY2D1, ENSG00000259425, PTPN20, LOC107986237, EXOC6, OAF, SLAMF8, CXCL14, COL4A6, SAP30-DT, CBX4, BICD2, RPS16, ENSG00000230039, ENSG00000248161, TIMM23, TWSG1, AK3, ARG2, SCAF4, BNC2, LOC101927495, IGBP1, LENG8-AS1,
ESYT1, ODR4, CSTPP1, VPS51P1, SMIM23, ENSG00000213526, ATP8B1, RNU1-36P, AC091173.1, SLC6A4, ENSG00000280376, AIRIM, FN1, LRRC57, RAB14, ENSG00000283265, RPL31P29, NOS3, PML, SPTLC2, ENSG00000272438, AC010776.3, ENSG00000256083, LINC01757, UGDH,
PSG9, ENSG00000256664, SAA1, MRPL24, FGF21, MTERF1, ENSG00000277108, TTLL11, NUGGC, ATP2C1, ACADM, TRPC4, JUP, COBLP1, LOC105369728, WDR87, RAMP1, MMRN1, PSPH, KRTAP10-5, PYGL, SEPTIN7P9, TRA2A, AL031848.1, HOATZ,
LINC02387, KIF15, ENSG00000203497, HSD17B3, ADGRB3, RNU5E-1, CALM3, DPYSL2, LINC01531, TOR1A, RBM5, ZNF516-DT, ENSG00000245694, ENSG00000231579, HGFAC, ERI3, TBXT, AC009065.1, LRPAP1, SRCAP, LOC105374769, KIAA1143, MIP, NUP58, SINHCAF,
RNF19B, CPLX1, PRXL2A, ZNF860, ANKRD65, ENSG00000255159, SCNN1G, MS4A1, TNFRSF13B, PDGFRA, ENSG00000229652, MYO1H, ZNF347, SAT1, ENSG00000275157, PPP1R14B-AS1, CYP26B1, AC021491.3, CFAP57, CCDC181, ART4, AC015522.1, METTL26, LINC01460, PLA2G4B,
PARP3, ZNF415, CTSO, SLK, XTBD1P3, CDHR1, ZBED8L, ENSG00000234108, GIT1, FOSL1, DHDH, HSPB6, LRAT, LY6G6D, ENSG00000271538, AC111182.1, SNORA56, ENSG00000206828, RFPL2, SPATA2, NRCAM, ENSG00000253111, TLN2, EPN2-AS1, ENSG00000259171,
MEPCE, LINC00885, AC134682.1, DPEP1, MIR150, MAPK9, POLE3, ZBTB11-AS1, RANBP6, ENSG00000280440, BX284668.6, USP27X-DT, LMCD1, RN7SL2, MIR3125, PEX1, PTPN22, ENSG00000275945, CACNG6, AL121985.1, ZC3H12C, BCL2L12, TLR1, LOC101927089, RPAIN,
RN7SKP9, PMS2, SNORD35A, SLIT1, RNA5SP491, ENSG00000234279, SCARNA13, PANX2, ENSG00000239881, CACYBPP3, SNX13, FGF14-AS2, SLC25A4, ERH, ENSG00000231292, NUP88, RNU6-781P, ENSG00000225506, HSPBAP1P1, DPY19L4, IL20, RHOT2, LINC01686, MRPS22, FGF1,
ENSG00000245768, AC018553.2, MRPL2, LOC100133225, AP4S1, MYO1B-AS1, SOFU1, MARK4, AUTS2, RPN1, LRRC49, PICART1, GXYLT2, KLHL17, LOC105370489, MTFP1, RPS4Y1P1, ENSG00000277994, ENSG00000259010, RFX5-AS1, SNORA38B, CBARP, PMF1, AP003068.3, SAYSD1,
LINC01109, TRMT11, TENM4, FER1L6-AS1, COQ6, ZFAND5, COL6A5, ENSG00000236751, LAPTM4A, RNU4ATAC18P, LMNTD1, AQP6, FGF9, PKN2, LINC01413, SPOUT1, CASP3, ENSG00000248716, CHKB-CPT1B, ABCB4, LINC01168, CREG2, ILRUN, NDUFAF3, ENSG00000251593,
SH2D6, AC009831.1, RNA5SP431, TMEM200B, LYRM4-AS1, NVL, LCDR, SNORD2, ZNF225-AS1, ZNF581, ENSG00000266910, CHL1, AC008592.2, HYMAI, PAFAH1B3, AS3MT, AC010327.5, EIF2D, XYLB, PLXDC1, ENSG00000228242, SBK1, RASL12, ENSG00000258999, ABHD11,
CADM2, ADHFE1, EIF4BP5, PCIF1, ZNF594-DT, ENSG00000265356, ENSG00000250016, ENSG00000223723, LANCL2, CRYBG1, PRDM6-AS1, ENSG00000279029, ENSG00000259557, ENSG00000232118, LETM1P1, SNRNP70, ENSG00000224063, NSDHL, PCDH17, JADE1, SLC35B3, ZNF26, AC108681.1, SLC22A15, MUC12,
ENSG00000250644, SEC11C, ENSG00000100101, AL139246.4, PIGB, LINC00996, ENSG00000225014, UQCRB-AS1, ENSG00000232794, ADORA2A, AC011815.2, CRLF2, FJX1, PNMA2, LIF, GARS1, USP39, ARHGAP45, ZBTB7B, AC123912.2, TCF7L2, MIR4453HG, SRP68, TMCO2, AC002094.4,
MAFB, MYO9A, DNAJA2-DT, CHRNA2, RNA5SP74, P3R3URF-PIK3R3, TMEM132E, HLMR1, TDH, PSMG3, ENSG00000235991, ENSG00000268266, KARS1P2, GACAT1, TRIM11, ENSG00000196295, ENSG00000280649, ENSG00000225275, CLDN15, ENSG00000267287, LITAF, ENSG00000279908, ENSG00000232334, AFG3L1P, SUMO2P12,
ADAMTS16, BMP2K, CRYAB, ZNF473-AS1, MYT1L, ENSG00000255507, CGA, XYLT2, FBXO43, ENSG00000240050, LINC02200, ENSG00000213160, ENSG00000258552, ENSG00000258384, PLXNA4, N4BP1, ZNF322, BMPR2, ENSG00000271581, PLEKHO1, IFT38, ENSG00000263082, GNB5, AL391069.3, TMED9,
SUPT5H, AC096736.1, ENSG00000258734, AADACP1, CALCA, OPLAH, RARS2, AL157904.1, CFDP1, AC084346.1, MAD2L2, LRRC37A15P, METTL24, B3GNT9, RALGPS2, DOCK9, LDLR, SNHG31, GRIA3, SPOPL, AC005096.1, ENSG00000259409, AL109811.4, ENSG00000237646, HES2,
CCDC87, GJC2, VTCN1, AC008764.7, SMYD1, ENSG00000275981, PCK1, LOC646804, AC068533.3, HERPUD1, DHX40, VASN, CUEDC2, MIR548AW, RNF167, CCL16, GCAT, BCL2L14, AC012307.1, NDUFAF6, CLDND1-AS1, IGHD4-23, BRF1, ENSG00000213133, COA5,
KCNJ5-AS1, CNOT8, BRAP, LSM12, DNAJC14, ERG28, SLC5A9, TTC23-AS1, RPS17, MIR212, CAP2, MRPL1, AC064801.1, DCC, MCOLN1, AL138762.1, ENSG00000231187, CNTLN, OIP5-AS1, KASH5, ENSG00000265982, ENSG00000270332, CCDC116, ENSG00000280778, ENSG00000267799,
SCARNA17, AP001970.1, ENSG00000273217, MAP2K3, BBS2, CCDC141, ZNF674, RCE1, RFTN1, AC090970.2, GLIDR, TPRG1, LUC7L3, KCNJ8, SLC37A3, ENSG00000250938, CRYGEP, TMEM238, PSD4, NCSTNP1, RPS15AP11, INSC, LINC02386, ENSG00000253799, ABCA1,
ADGRE3, UBB, ZNF592, PRICKLE3, AASDHPPT, RUVBL1, ENSG00000276680, CAPN8, ZFP37, ENSG00000238150, ENSG00000226863, PPM1J, NFATC3, ENSG00000244879, MIR760, ENSG00000226767, SHISA4, C18orf32, LOC124900637, TBC1D5, ENSG00000217825, CRLS1, SSX1, DNAI3, IQCF2,
AC022778.1, TCEAL3, FH, XDH, LOC101929998, ENSG00000233975, COPS2, LINC00354, ERO1A, AL354892.1, GJC1, BTC, MRLN, TBC1D8B, HCG25, CPAMD8, GPR141, MZF1, SGF29, TM7SF2, AP003174.1, ANKRD29, ENSG00000260420, CABLES1, LINC00687
